negative regulation of protection from non-homologous end joining at telomere
Gallus gallus, Gene Ontology annotations

Any process that stops, prevents or reduces the frequency, rate or extent of protection from non-homologous end joining at telomere.

Identifier: GO:1905765
Synonyms: down regulation of protection from NHEJ-mediated telomere fusion; down regulation of protection from non-homologous end joining at telomere; down-regulation of protection from NHEJ-mediated telomere fusion; down-regulation of protection from non-homologous end joining at telomere; downregulation of protection from NHEJ-mediated telomere fusion; downregulation of protection from non-homologous end joining at telomere
Parent terms: is a negative regulation of telomere capping; is a negative regulation of telomere maintenance in response to DNA damage; is a regulation of protection from non-homologous end joining at telomere
Regulates: negatively regulates protection from non-homologous end joining at telomere
Aspect: biological process
Evidence codes: IEA electronic annotation

Genes annotated directly (1):
- ERCC4 (ERCC excision repair 4, endonuclease catalytic subunit): involved in, IEA
